GO term: negative regulation of bone mineralization involved in bone maturation
Species: Canis lupus familiaris
Database: Gene Ontology annotations
Description: Any process that stops, prevents or reduces the frequency, rate or extent of bone mineralization involved in bone maturation.
Identifier: GO:1900158
Synonyms: down regulation of bone mineralization involved in bone maturation; down-regulation of bone mineralization involved in bone maturation; downregulation of bone mineralization involved in bone maturation
Parent terms: is a negative regulation of bone mineralization
Regulates: negatively regulates bone mineralization involved in bone maturation
Aspect: biological process
Evidence codes: IBA biological aspect of ancestor; IEA electronic annotation

Genes annotated directly (3):
- RFLNB (refilin B): involved in, IBA; IEA
- GREM1 (gremlin 1, DAN family BMP antagonist): involved in, IEA
- RFLNA (refilin A): involved in, IEA
